# apoptotic chromosome condensation

Organism: Danio rerio
Source: ZFIN single-gene phenotypes, by affected structure or process
Aspect: biological process

The compaction of chromatin during apoptosis.

Genes whose perturbation gives this phenotype (2):
- tiprl (TIP41, TOR signaling pathway regulator-like (S. cerevisiae)): (increased occurrence) WT + MO2-tiprl ZDB-PUB-120802-13
- clint1a (clathrin interactor 1a): (increased occurrence) clint1a<hi1520Tg/hi1520Tg> (AB) ZDB-PUB-090706-18

Identifier: GO:0030263
Synonyms: pyknosis
Parent terms: is a chromosome condensation; part of apoptotic nuclear changes
